# hsa-miR-212-3p

Organism: Homo sapiens
Source: ENCORI (starBase), predicted sites supported by Argonaute CLIP-seq

Targets (1926):
AASDHPPT, ABCC5, ABHD17C, ABHD2, ABI1, ABI2, ABI3BP, ABL2, AC005520.1, AC010132.3, AC015813.2, AC026464.3, AC069288.1, AC087721.2, AC116366.1, AC118553.2, AC244197.3, ACAD9, ACADM, ACADSB, ACBD3, ACKR3, ACOX1, ACP1, ACP2,
ACSF3, ACSL4, ACTG1, ACTR2, ACVR1, ACVR2B, ADAMTS1, ADAMTS6, ADAR, ADD1, ADGRA3, ADGRE5, ADGRF5, ADIPOR2, ADNP, ADO, ADRA2A, AEBP2, AFDN, AFF1, AFF4, AGFG1, AGO1, AGO2, AGPAT3,
AGPS, AGTPBP1, AHCY, AHDC1, AHNAK, AHNAK2, AHR, AK2, AK4, AKAP1, AKAP11, AKAP13, AKIRIN1, AKT3, AL031708.1, AL035461.3, AL358113.1, AL445685.3, ALDH1A1, ALG1, ALPK3, AMD1, AMER2, AMMECR1L, ANGEL2,
ANKFY1, ANKRD10, ANKRD11, ANKRD13A, ANKRD17, ANKRD40, ANKRD50, ANKRD52, ANLN, ANO6, ANP32A, ANP32B, AP1G1, AP2B1, AP5B1, APAF1, APC, API5, APLP2, APOLD1, AQR, ARF1, ARF3, ARF6, ARFIP1,
ARGLU1, ARHGAP17, ARHGAP29, ARHGAP32, ARHGAP5, ARHGEF11, ARHGEF12, ARHGEF40, ARHGEF7, ARID1A, ARID2, ARID4B, ARID5B, ARIH1, ARK2C, ARK2N, ARL1, ARL2BP, ARL5B, ARLN, ARMC1, ARNT, ARPP19, ARPP21, ARRDC3,
ARSK, ASAP1, ASAP2, ASB1, ASB7, ASCC3, ASF1A, ASH1L, ASPH, ASXL2, ATAD1, ATF1, ATG14, ATL2, ATL3, ATM, ATOSA, ATP11B, ATP13A3, ATP2B1, ATP2C1, ATP5F1E, ATP5MJ, ATP6V1C1, ATP6V1E1,
ATP6V1H, ATP9A, ATPAF1, ATRNL1, ATRX, ATXN1, ATXN3, ATXN7L1, AURKB, AVL9, AXIN2, AXL, AZIN1, B3GLCT, B3GNT2, B4GALT3, B4GALT4, B4GALT6, B4GAT1, BACC1, BAG5, BARD1, BAZ2A, BAZ2B, BBX,
BCAN, BCAP29, BCAT1, BCL10, BCL2L11, BCL2L13, BCL2L2, BCL2L2-PABPN1, BCL9L, BCLAF1, BCOR, BDKRB2, BEND7, BICD2, BLCAP, BLOC1S4, BLOC1S5-TXNDC5, BLOC1S6, BMI1, BMP2, BMP2K, BMP6, BMPR2, BNIP2, BNIP3L,
BPNT2, BRCA1, BRD10, BRD3, BRD8, BRI3, BRPF3, BRWD1, BSDC1, BTAF1, BTBD1, BTBD2, BTBD7, BTG2, BTRC, C12orf76, C19orf47, C1orf21, C22orf39, C3orf52, C3orf70, C5orf15, C8orf44-SGK3, C9orf72, CA13,
CACUL1, CADM1, CADM2, CALCOCO2, CALCRL, CALD1, CALM1, CALU, CAMSAP2, CAMTA1, CAND1, CANX, CAP1, CAPN2, CAPRIN1, CAPZA1, CARD8, CASC3, CASP3, CASP8, CAV2, CBFA2T2, CBL, CBLL1, CBLN2,
CBX1, CC2D1B, CCDC117, CCDC71L, CCDC88A, CCN2, CCNB1, CCNE1, CCNE2, CCNT2, CCP110, CCR10, CCSAP, CCSER2, CD164, CD2AP, CD44, CD46, CD47, CD55, CD59, CD93, CDC123, CDC25A, CDC25B,
CDC37, CDC42EP3, CDC42SE2, CDC50A, CDH1, CDK12, CDK14, CDK19, CDK6, CDK8, CDKL2, CDKN1A, CDKN2B, CELF1, CELF2, CEMIP2, CENPQ, CEP120, CEP135, CEP170B, CEPT1, CERS2, CERS6, CETN3, CFAP263,
CFL2, CGGBP1, CHAC1, CHD1, CHD4, CHD7, CHD8, CHL1, CHML, CHP1, CHST1, CHSY1, CHTF8, CIAO1, CITED2, CLASP2, CLCC1, CLCN3, CLCN5, CLDN11, CLDN12, CLIP1, CLOCK, CLSTN1, CMIP,
CMTM6, CNNM1, CNOT1, CNOT11, CNOT2, CNOT4, CNOT6L, CNR1, COA5, COBLL1, COL19A1, COL1A1, COL4A1, COL5A2, COMMD8, COPS9, COX10, COX11, CPEB2, CPEB3, CPEB4, CPNE2, CPNE3, CPSF4, CPSF6,
CPSF7, CRAMP1, CREBRF, CREBZF, CRIM1, CRK, CRKL, CRLF3, CRLS1, CS, CSDE1, CSK, CSNK1G3, CSRNP2, CTBP2, CTCF, CTDSPL, CTDSPL2, CTHRC1, CTNNA1, CTNNB1, CTSB, CTTNBP2NL, CXCL12, CXCL3,
CXCL8, CYB5B, CYB5R4, CYBRD1, CYLD, CYP1B1, CYP51A1, CYSTM1, CYTH3, DAAM1, DAB2, DACH1, DAG1, DAP, DARS1, DAZAP2, DCAF17, DCAF7, DCBLD2, DCLRE1B, DCP2, DCPH1, DCTD, DCTN4, DCUN1D1,
DCUN1D2, DCUN1D3, DCUN1D4, DDHD1, DDI2, DDIAS, DDIT4, DDX17, DDX18, DDX3X, DDX42, DDX47, DDX6, DEDD, DENND10, DENND11, DENND2B, DENND4B, DENR, DEPDC1B, DERL1, DERPC, DES, DESI2, DFFA,
DGKA, DGKE, DHX37, DHX40, DIAPH1, DICER1, DIDO1, DIMT1, DIPK2A, DIRAS2, DIXDC1, DKK3, DLC1, DLX1, DNAJA2, DNAJC16, DNAJC6, DNM3, DNMBP, DNMT3A, DOCK4, DOLPP1, DPY19L1, DPYSL3, DSC2,
DSCC1, DSTYK, DTNA, DUS4L-BCAP29, DUSP11, DUSP9, DYNC1LI2, DYNLL2, DYRK1A, E2F5, E2F7, ECHDC1, ECT2, EDEM1, EDEM3, EDIL3, EDN1, EFNB2, EFNB3, EFR3A, EGR1, EGR3, EHD1, EI24, EID1,
EID2B, EIF2AK1, EIF2AK4, EIF2S3, EIF4A3, EIF4B, EIF4EBP2, EIF4G2, EIF4H, EIF5, EIF5A2, ELAVL1, ELK1, ELK3, ELMOD2, ELOC, EMC1, EMC4, EMCN, EML4, ENAH, ENC1, ENOX2, ENPP2, ENPP4,
ENTPD1, EP300, EP400, EPC1, EPDR1, EPM2AIP1, ERAP1, ERBIN, ERH, ERLEC1, ERLIN2, ERMP1, ESPL1, ETAA1, ETNK1, ETS1, EXOC1, EXOC2, EXOC5, EXTL2, FADD, FAF2, FAM120A, FAM13A, FAM168B,
FAM199X, FAM234B, FAM3C, FAM43A, FAM8A1, FAM91A1, FAR1, FBL, FBXL20, FBXO21, FBXO22, FBXO28, FBXO3, FBXO30, FBXO31, FBXO33, FBXO42, FBXW11, FBXW2, FBXW7, FECH, FEM1C, FER, FGFR3, FHIP2A,
FHL3, FMNL2, FN1, FNBP1, FNBP1L, FNBP4, FNDC3A, FNDC3B, FNIP1, FOSL1, FOXA1, FOXJ3, FOXN2, FOXN3, FOXO1, FOXO3, FOXP1, FOXQ1, FPGS, FRK, FRMD4A, FRMD6, FRS2, FRY, FUBP1,
FUBP3, FUT1, FUT4, FUT9, FXR1, FZD5, FZD6, G3BP1, G3BP2, GAB1, GABPB2, GAD1, GALNT7, GAN, GAPVD1, GAS7, GASK1B, GATA2, GATA3, GATAD2B, GATD1, GCOM1, GDA, GDF15, GFPT2,
GGA2, GGA3, GHITM, GID8, GIGYF1, GINS3, GK, GK5, GLCCI1, GLIS3, GLO1, GLOD4, GLTP, GMEB2, GMFB, GMNN, GNAI3, GNB1, GNE, GNG12, GNL3, GNL3L, GOLGA8A, GOLGA8B, GOLGB1,
GOLM1, GOLM2, GOLPH3, GOLT1B, GOPC, GORASP2, GPAM, GPATCH2, GPATCH2L, GPBP1, GPCPD1, GPD1L, GPM6B, GPN1, GPR107, GPRC5B, GREB1, GRIA2, GRIA4, GRM5, GRSF1, GSK3B, GSPT1, GSR, GTF2A1,
GTF2H1, GTPBP10, GTPBP2, GULP1, GXYLT1, GXYLT2, H2AZ1, H3-3B, H3-5, HACD3, HADH, HBEGF, HCCS, HDAC3, HDGFL3, HDIP1, HDLBP, HECA, HECTD1, HEG1, HELLS, HELZ, HEY1, HHEX, HHIP,
HIBADH, HIC2, HIF1AN, HINT3, HIP1R, HIPK2, HIPK3, HIVEP2, HMGA1, HMGA2, HMGN4, HNRNPA0, HNRNPA3, HNRNPC, HNRNPH1, HNRNPL, HNRNPM, HNRNPR, HNRNPU, HOXA9, HOXB13, HPRT1, HS2ST1, HSBP1, HSPA12A,
HUWE1, HYCC2, HYOU1, ICMT, IDH1, IDH3B, IDI1, IDS, IER3IP1, IFI44L, IFIT1, IGF1R, IGF2BP1, IGFBP5, IL18BP, IL1B, IL6R, IMPA1, IMPACT, INHBB, INO80D, INPP5A, INPP5K, INSIG2, INSM1,
IP6K2, IPO7, IQGAP1, IREB2, IRF2BP2, IRF4, IRS1, ITGAV, ITGB3, ITGB8, ITM2C, ITPKB, ITPRID2, ITPRIPL2, JADE1, JADE2, JAG1, JAG2, JAK1, JARID2, JCAD, JOSD1, JPT1, JUN, KAT6A,
KAT7, KBTBD2, KBTBD8, KCNC2, KCNK1, KCNK5, KCTD12, KDELR2, KDM3B, KDM5A, KDM5B, KDM5C, KDM7A, KDSR, KHDRBS1, KHNYN, KIAA1586, KIAA1958, KIDINS220, KIF11, KIF21B, KIF3B, KIF5A, KITLG, KLF3,
KLF5, KLF7, KLF9, KLHDC10, KLHL11, KLHL2, KLHL24, KLHL6, KLHL7, KMT2A, KMT2C, KMT2D, KMT5B, KPNA1, KPNA5, KRAS, KREMEN1, KRIT1, KRR1, L3MBTL3, LAMP2, LAMTOR3, LANCL1, LAPTM4A, LAPTM4B,
LARGE1, LARP1, LARP4, LARP4B, LARS2, LATS2, LBR, LCLAT1, LCOR, LDAF1, LDLR, LEMD3, LEPROTL1, LETMD1, LGALSL, LGI1, LGR4, LHFPL2, LIFR, LIMS1, LIN28B, LIN7C, LITAF, LMAN2, LMAN2L,
LMNB1, LNPEP, LNX2, LONRF2, LOX, LPAR1, LPGAT1, LRATD2, LRRC47, LRRC57, LRRC58, LRRC8B, LRRFIP1, LSM14A, LTAP1, LUC7L3, LUZP1, LY75, LYN, LYPLA1, LYVE1, LZTS2, LZTS3, MACIR, MACROH2A1,
MAD2L1, MAF, MAFG, MAFK, MAGEF1, MAGI1, MAGOHB, MAL2, MAMDC2, MAN1A2, MANEA, MAP2K4, MAP3K1, MAP3K2, MAP3K20, MAP3K21, MAP3K3, MAP4K4, MAPK1, MAPK6, MAPK8, MAPK9, MAPKAPK2, MARCHF1, MARCHF6,
MARCKS, MARCKSL1, MARS1, MASP1, MAST4, MBD6, MBIP, MBNL1, MBP, MCL1, MCU, MDFIC, MECOM, MECP2, MED1, MED14, MED6, MED9, MEF2A, MEF2C, MEF2D, MEIS1, MEIS2, MELK, MEPCE,
MESD, MEST, METAP2, METTL25, METTL9, MEX3A, MEX3B, MEX3C, MFAP3, MFSD6, MGAT4A, MGAT5, MIA3, MIB1, MID1IP1, MIDEAS, MIDN, MIER1, MIER3, MIGA1, MIS12, MISP3, MKRN1, MLEC, MLLT6,
MME, MMGT1, MMS19, MOB1B, MOSMO, MOSPD1, MPC1, MPEG1, MPZL1, MRFAP1L1, MRM2, MRPL19, MRPL4, MRPL43, MRPL49, MSANTD3-TMEFF1, MSH2, MSN, MTCL1, MTF1, MTF2, MTFR1, MTMR1, MTMR10, MTMR2,
MTMR7, MTPN, MTR, MTURN, MTUS1, MXD1, MYBL1, MYCBP2, MYH9, MYLIP, MYO10, MYO5A, N4BP1, NAA20, NAA25, NAB1, NABP1, NACC2, NADK2, NAP1L1, NAP1L3, NARS1, NAV1, NBN, NCAM2,
NCAPD2, NCBP1, NCEH1, NCKAP1, NCOA1, NCOA4, NCOA6, NCOR1, NCS1, NDEL1, NDRG3, NDUFA12, NDUFA5, NDUFB10, NEBL, NECAB1, NECTIN2, NEDD4L, NEGR1, NEK4, NEK6, NEK7, NEMP1, NET1, NETO2,
NFAT5, NFE2L1, NFE2L2, NFIA, NFIB, NFYA, NHLRC2, NHSL3, NIBAN2, NID1, NIN, NIP7, NIPA1, NIPSNAP3A, NKRF, NKTR, NLK, NMD3, NMNAT2, NOAZFP, NOG, NOL3, NOL4, NOLC1, NONO,
NOTCH1, NOTCH2, NPR3, NR1D2, NR2F2, NR3C1, NR4A2, NR4A3, NRAS, NREP, NSD1, NSD2, NT5C3B, NT5DC3, NT5E, NUCKS1, NUDCD3, NUDT11, NUDT21, NUP50, NUP54, NUP58, NUSAP1, OAS2, OBI1,
OCRL, ODR4, OGA, OGT, ONECUT2, OPCML, OPN3, OPTN, ORMDL1, OSBPL3, OSBPL8, OSTC, OSTM1, OTUD3, OTUD4, OTUD6B, OTULIN, OXR1, PABIR2, PABPC4L, PABPN1, PAFAH1B1, PAFAH1B2, PAG1, PAICS,
PAIP1, PAIP2, PALLD, PALM2AKAP2, PALS1, PAM, PAN3, PANK3, PAPOLA, PAPPA, PARM1, PARVA, PAXBP1, PAXIP1, PBDC1, PBK, PCDH18, PCDH19, PCGF3, PCGF5, PCMTD1, PCNP, PCTP, PCYOX1, PDCD11,
PDCD6IP, PDCL, PDE5A, PDE7A, PDE7B, PDGFC, PDGFD, PDGFRA, PDIA3, PDLIM1, PDPR, PDS5A, PDS5B, PEA15, PEG10, PELI1, PELI2, PELI3, PELO, PERP, PFAS, PFKFB2, PFN2, PGF, PGK1,
PGP, PGR, PGRMC1, PHACTR4, PHAF1, PHC3, PHF12, PHF20L1, PHF3, PHLPP2, PI4K2B, PICALM, PIGK, PIGS, PIGT, PIGX, PIGY, PIK3CA, PIK3R1, PIKFYVE, PIM1, PIP4K2A, PIP4K2B, PITPNB, PJA2,
PKIA, PKP4, PLA2G12A, PLAG1, PLAGL2, PLAU, PLEK, PLEKHA1, PLEKHB2, PLEKHG1, PLEKHH1, PLIN2, PLPP6, PLS1, PLXNA1, PLXNA2, PLXND1, PNKD, PNMA1, PNMA8A, PNPLA3, PNRC2, PODXL, POGK, POLE3,
POLR1B, POLR1F, POLR2D, POLR2K, POLR2M, POM121C, POMP, PON2, PPAT, PPFIA1, PPFIBP1, PPIP5K2, PPM1A, PPM1B, PPM1D, PPM1E, PPM1G, PPM1L, PPP1CC, PPP1R12A, PPP1R15B, PPP1R16B, PPP1R9B, PPP2CA, PPP2CB,
PPP2R1B, PPP2R5C, PPP2R5E, PPP3R1, PPP4R3A, PPP4R3B, PPRC1, PRAF2, PRDM15, PRDM2, PREX1, PRKAA2, PRKACB, PRKAG2, PRKAR2A, PRKAR2B, PRKCA, PRKDC, PRMT3, PRP4K, PRR12, PRR14L, PRRC1, PRRG1, PSAT1,
PSD3, PSMA2, PSMD1, PSMD10, PSMD12, PSMD13, PSMD5, PSME3, PSPH, PTAR1, PTBP3, PTEN, PTGER4, PTGES3, PTGS2, PTPN11, PTPN4, PTPRA, PTPRB, PTPRF, PTPRJ, PTPRU, PTRH1, PUM1, PUM2,
PXN, PYURF, QDPR, QKI, QSER1, RAB11FIP2, RAB12, RAB14, RAB18, RAB1A, RAB22A, RAB31, RAB36, RAB5A, RAB5B, RAB6A, RAB6B, RAB7A, RAB8B, RABEP1, RABGAP1, RABGGTB, RABL3, RAD21, RAD23B,
RAD50, RAD51AP1, RAD51C, RAD54L2, RAI14, RALGAPB, RALYL, RANBP9, RAP2B, RAPGEF2, RAPGEF5, RARB, RASA1, RASAL2, RASSF3, RB1CC1, RBBP7, RBFOX2, RBM12, RBM12B, RBM14, RBM25, RBM26, RBM27, RBM33,
RBM39, RBM7, RBMS1, RC3H1, RC3H2, RCAN1, RCBTB1, RCHY1, RCOR1, RDX, REEP3, REEP5, RERE, REV3L, RFK, RFX3, RFX7, RGS16, RGS2, RHOB, RHOBTB3, RIC1, RIC8B, RICTOR, RIF1,
RIMKLB, RIMOC1, RIN2, RIT1, RLIM, RNASEK-C17orf49, RND3, RNF111, RNF114, RNF13, RNF138, RNF141, RNF144A, RNF144B, RNF152, RNF19A, RNF213, RNF217, RNF24, RNF38, RNF4, RNMT, RO60, ROBO4, ROCK1,
RP2, RPE, RPL13, RPL13A, RPL15, RPL31, RPRD1A, RPS14, RPS3, RPS6KB1, RPUSD4, RRAGB, RRAS2, RRBP1, RRM2B, RRS1, RSRC1, RSU1, RTF1, RTN4, RUNX3, SACK1H, SACS, SAE1, SAP18,
SAP30, SAP30L, SAR1A, SART3, SAT1, SBDS, SCAMP1, SCARB1, SCARB2, SCCPDH, SCD, SCRN1, SDC4, SDCBP, SDE2, SDF2, SEC14L1, SEC16A, SEC23A, SEC24A, SEC61A1, SECISBP2L, SEH1L, SEL1L, SELENOI,
SEMA3C, SEMA4B, SEMA4G, SEMA6D, SEPSECS, SEPTIN11, SEPTIN2, SEPTIN3, SEPTIN7, SEPTIN8, SERBP1, SERINC1, SERP1, SERPINB9, SERPINE2, SESN3, SETD1B, SETD5, SFT2D3, SFXN1, SGCB, SGK1, SGK3, SGTB, SH2B3,
SH3BP5, SH3D19, SH3GLB1, SH3PXD2A, SH3PXD2B, SHH, SHISA2, SHISA5, SHOC2, SHPRH, SIAH2, SIN3A, SIPA1L2, SIRT1, SIX4, SKAP2, SKIDA1, SKIL, SLAIN2, SLBP, SLC12A2, SLC17A5, SLC1A1, SLC1A2, SLC22A15,
SLC23A2, SLC25A12, SLC25A24, SLC25A28, SLC25A3, SLC25A36, SLC25A44, SLC26A2, SLC2A3, SLC30A1, SLC30A10, SLC30A6, SLC31A1, SLC35A1, SLC35A3, SLC35B4, SLC35E1, SLC35E2B, SLC38A1, SLC38A2, SLC38A9, SLC39A10, SLC3A2, SLC44A1, SLC5A3,
SLC6A6, SLC71A1, SLC7A1, SLC7A2, SLC9A1, SLC9A2, SLC9A6, SLITRK5, SLK, SLTM, SMAD1, SMAD2, SMAD4, SMAD5, SMAD9, SMARCA4, SMARCAD1, SMC1A, SMC4, SMIM15, SMPD3, SMURF1, SNAP91, SNAPC1, SNIP1,
SNRK, SNRNP48, SNRPB2, SNRPN, SNURF, SNX1, SNX13, SNX27, SOAT1, SOD2, SON, SORBS2, SORT1, SOS1, SOWAHC, SOX11, SOX13, SOX2, SOX4, SOX5, SOX6, SP1, SP4, SPAG7, SPARC,
SPATA2, SPG21, SPIN1, SPIN2A, SPIN2B, SPIN4, SPINDOC, SPIRE1, SPPL3, SPRED1, SPRTN, SPRY1, SPRY2, SPRYD3, SPTBN1, SPTLC2, SPTSSA, SPTY2D1, SRFBP1, SRGAP1, SRP72, SRP9, SRPK1, SRPRB, SRRM1,
SRSF1, SRSF10, SRSF11, SRSF6, SS18, SSH1, SSH2, SSR1, SSR3, SSX2IP, ST6GALNAC3, STAG2, STAM, STAM2, STARD4, STARD7, STAT2, STAU1, STC2, STEAP2, STIM2, STK38, STK38L, STMN1, STOM,
STON1, STRAP, STRN, STT3B, STUB1, STX12, STX2, STXBP5, STYX, SUB1, SUCLG2, SUCO, SUDS3, SUMO2, SUZ12, SV2A, SYBU, SYDE1, SYT1, SYT13, SYT4, SYTL4, TAB3, TACC1, TACC2,
TADA2B, TAF15, TBC1D23, TBC1D4, TBC1D8, TBC1D9, TBK1, TBL1XR1, TCAIM, TCEA1, TCF4, TCF7L2, TCFL5, TCOF1, TCP11L1, TEAD1, TENT4A, TENT4B, TERF2, TET2, TEX2, TEX261, TFDP1, TFPI2, TFRC,
TGDS, TGFB1I1, TGFBI, TGFBR2, TGOLN2, THAP5, THBS1, THBS2, THSD4, TIA1, TIAM2, TIMP3, TINAGL1, TJAP1, TJP1, TJP2, TLCD4, TLCD5, TM9SF3, TM9SF4, TMBIM1, TMBIM4, TMBIM6, TMCO1, TMED10,
TMED2, TMED5, TMED7, TMED8, TMEFF1, TMEM106B, TMEM109, TMEM115, TMEM127, TMEM129, TMEM144, TMEM14A, TMEM161B, TMEM170B, TMEM185B, TMEM203, TMEM245, TMEM248, TMEM41B, TMEM43, TMEM47, TMEM50B, TMEM64, TMEM65, TMEM68,
TMEM70, TMEM87A, TMOD2, TMPO, TMX2, TMX3, TNFAIP1, TNFRSF11B, TNKS, TNPO1, TNRC6A, TNRC6B, TNRC6C, TNS1, TOB2, TOLLIP, TOM1L1, TOMM20, TOMM70, TOR1AIP1, TOR1AIP2, TOX3, TOX4, TP53BP2, TP53INP1,
TPBG, TPI1, TRAF3, TRAK2, TRAM2, TRAPPC13, TRAPPC2, TRIB1, TRIM23, TRIM25, TRIM32, TRIM37, TRIM44, TRIO, TRPS1, TRUB1, TSC22D1, TSHZ1, TSN, TSPAN12, TSPAN14, TSPAN3, TSPAN6, TSPYL4, TSPYL5,
TSR1, TTC14, TTC33, TTK, TTPAL, TUBB2A, TUBB2B, TUFT1, TULP3, TULP4, TUSC2, TUSC3, TWF1, TWSG1, TXLNA, TXNDC12, TXNDC5, U2SURP, UBA2, UBA6, UBAC1, UBAC2, UBE2A, UBE2D3, UBE2E2,
UBE2G1, UBE2G2, UBE2I, UBE2K, UBE2Q1, UBE2W, UBE2Z, UBE3A, UBE4A, UBN2, UBQLN1, UBQLN4, UBR3, UBR5, UBTD2, UCK2, UHMK1, UNC45B, UNG, UNKL, UQCRB, UQCRFS1, URI1, USF3, USP10,
USP22, USP25, USP31, USP37, USP38, USP42, USP47, USP48, USP53, USP8, USP9X, USP9Y, VAMP3, VAMP8, VANGL1, VAPA, VASH1, VDAC2, VEGFA, VEZF1, VGLL3, VGLL4, VHL, VKORC1L1, VMA21,
VPS13A, VPS33A, VPS36, VTI1A, VWA8, WAC, WAPL, WASF1, WASF3, WASHC4, WASL, WDFY1, WDFY3, WDR1, WDR26, WDR37, WDR44, WDR47, WDR7, WEE1, WIPF1, WIPI2, WIZ, WNK1, WNT10B,
WNT5A, WSB2, WTAP, WWC1, WWC3, XBP1, XIAP, XPO1, XPOT, XPR1, XRN1, XRN2, YAP1, YBX3, YIPF5, YTHDF1, YTHDF3, YWHAB, YWHAG, YWHAH, YWHAQ, YWHAZ, ZBTB18, ZBTB20, ZBTB26,
ZBTB34, ZBTB35, ZBTB39, ZBTB4, ZBTB41, ZBTB5, ZBTB6, ZC3H12C, ZC3H4, ZC3H7A, ZC3HAV1, ZDHHC18, ZDHHC2, ZDHHC21, ZDHHC23, ZDHHC3, ZDHHC7, ZFAND5, ZFC3H1, ZFHX3, ZFHX4, ZFP36L1, ZFR, ZFX, ZHX1,
ZIC1, ZKSCAN1, ZKSCAN2, ZMAT3, ZMYM1, ZMYM2, ZMYND11, ZMYND8, ZNF106, ZNF12, ZNF148, ZNF184, ZNF185, ZNF207, ZNF217, ZNF236, ZNF25, ZNF268, ZNF292, ZNF318, ZNF322, ZNF362, ZNF365, ZNF382, ZNF385B,
ZNF410, ZNF440, ZNF451, ZNF507, ZNF516, ZNF518A, ZNF521, ZNF608, ZNF615, ZNF629, ZNF638, ZNF644, ZNF652, ZNF696, ZNF704, ZNF711, ZNF74, ZNF770, ZNF805, ZNF862, ZNRF3, ZSCAN18, ZSWIM1, ZSWIM6, ZWINT,
ZYG11B
